Organism: Homo sapiens
Source: Gene Ontology annotations
Aspect: biological process
Evidence codes: IDA direct assay; IEA electronic annotation; IMP mutant phenotype; ISS sequence or structural similarity; NAS non-traceable author statement

Genes annotated directly (21):
- ABHD6 (abhydrolase domain containing 6, acylglycerol lipase): involved in, IEA
- RPTOR (regulatory associated protein of MTOR complex 1): involved in, NAS PMID:20670887
- MTOR (mechanistic target of rapamycin kinase): involved in, IMP PMID:18762023; NAS PMID:20670887; ISS; IEA
- INS (insulin): involved in, NAS PMID:11742412
- PCK1 (phosphoenolpyruvate carboxykinase 1): involved in, IDA PMID:32322062
- MLXIPL (MLX interacting protein like): involved in, IMP PMID:19995986
- SIRT4 (sirtuin 4): involved in, ISS; IEA
- CREBL2 (cAMP responsive element binding protein like 2): involved in, ISS
- NR1H3 (nuclear receptor subfamily 1 group H member 3): involved in, IDA PMID:23499676
- FAM120A (family with sequence similarity 120 member A): involved in, IDA PMID:37595559
- SRSF1 (serine and arginine rich splicing factor 1): involved in, IDA PMID:19561594
- AKT1 (AKT serine/threonine kinase 1): involved in, IDA PMID:32322062; IMP PMID:8940145
- MLST8 (MTOR associated protein MLST8): involved in, NAS PMID:20670887
- SORBS1 (sorbin and SH3 domain containing 1): involved in, ISS PMID:11001060
- FAM120A2P (family with sequence similarity 120A2, pseudogene): involved in, IDA PMID:37595559
- ZBTB20 (zinc finger and BTB domain containing 20): involved in, ISS
- HSD17B13 (hydroxysteroid 17-beta dehydrogenase 13): acts upstream of or within, IDA PMID:25028495
- HULC (hepatocellular carcinoma up-regulated long non-coding RNA): acts upstream of, IDA PMID:25592151
- CREB1 (cAMP responsive element binding protein 1): involved in, ISS; IEA
- APOE (apolipoprotein E): involved in, IDA (occurs in astrocyte) PMID:12042316
- PPARA (peroxisome proliferator activated receptor alpha): involved in, IMP PMID:25592151

Complexes and other annotated entities (1):
- mTORC1 complex: involved in, NAS PMID:20670887

Further genes annotated to more specific terms (85):
ABCD1, ABCD2, ABCG1, ABCG4, ACSL3, ADM, APOA4, APOA5, APOC2, AVP, AVPR1A, BMP6, CAPN2, CD74, CGA, CHP1, CNEP1R1, CTDNEP1, CYP7A1, DAB2, DGAT2, DGKH, EDN1, EDN2, ELOVL5,
ENPP7, FABP3, FGF1, FSHB, GNAI1, GPIHBP1, GPLD1, HTR2A, HTR2B, HTR2C, IFNG, IL1B, KAT2B, KAT5, KPNB1, LDLR, LPGAT1, MAPK1, MBTPS2, MC2R, MFSD2A, MID1IP1, MIR182, MIR29B1, MIR96,
NR1D1, NR1H2, NR1H4, NR5A2, PAQR3, PITPNM1, PITPNM2, PLA2G3, PLA2G6, PLAA, PLCH2, PLIN5, POMC, POR, PRKAA1, PRKACA, PRKCD, PTGS2, QKI, RAB38, RDH10, SCAP, SCARB1, SIRT2, SIRT3,
SLC27A1, SLC45A3, SPHK2, SREBF1, SREBF2, STAR, STARD4, TNF, WNT4, XBP1

GO term: positive regulation of lipid biosynthetic process
Any process that activates or increases the frequency, rate or extent of the chemical reactions and pathways resulting in the formation of lipids.
Identifier: GO:0046889
Synonyms: positive regulation of lipid anabolism; positive regulation of lipid biosynthesis; positive regulation of lipid formation; positive regulation of lipid synthesis; positive regulation of lipogenesis; up regulation of lipid biosynthetic process
Parent terms: is a positive regulation of biosynthetic process; is a positive regulation of lipid metabolic process; is a regulation of lipid biosynthetic process
Regulates: positively regulates lipid biosynthetic process
Child terms with annotated genes: positive regulation of triglyceride biosynthetic process (14); positive regulation of steroid biosynthetic process (32); positive regulation of fatty acid biosynthetic process (26); positive regulation of phospholipid biosynthetic process (14); positive regulation of sphingolipid biosynthetic process (5); positive regulation of retinoic acid biosynthetic process (1)
